Disease: congenital muscular dystrophy with intellectual disability
Species: Homo sapiens
Database: GenCC gene-disease validity submissions
Identifier: MONDO:0018278

Genes (5):
- FKRP (fukutin related protein): supportive (autosomal recessive, Orphanet) PMID:21397493
- GMPPB (GDP-mannose pyrophosphorylase B): supportive (autosomal recessive, Orphanet) PMID:21397493 PMID:23768512
- LARGE1 (LARGE xylosyl- and glucuronyltransferase 1): supportive (autosomal recessive, Orphanet) PMID:21397493
- POMT1 (protein O-mannosyltransferase 1): supportive (autosomal recessive, Orphanet) PMID:21397493
- POMT2 (protein O-mannosyltransferase 2): supportive (autosomal recessive, Orphanet) PMID:21397493
